Organism: Homo sapiens
Source: Enrichr library Rare Diseases AutoRIF ARCHS4 Predictions
Set type: genes associated with a disease
Resource: https://amp.pharm.mssm.edu/geneshot/

Genes (200):
TOM1, PRKCD, TGFB1, CD4, ADORA2A, CCR1, IL4R, ARHGAP27, LILRB1, SOCS3, VAV1, IRF7, NADK, CTSZ, ACSL1, MYD88, EMILIN2, TNIP1, AP5B1, NOD2, EHD1, IRF1, PPM1M, PTAFR, SIGLEC9,
ADGRE2, WIPF1, NFKBIE, PIM3, TNFAIP2, IFI30, DHX58, EFHD2, NCF2, MGAT1, HLA-DRB1, SLC43A2, CD163, ELF4, STXBP2, PARP12, LCP2, PLAUR, AOAH, TICAM1, ARHGAP4, STAT6, HCK, RIN3, SQOR,
LGALS9, ADGRE5, BCL3, LILRB3, CYTH1, APOBR, CCR5, RPS6KA1, CD14, MMP19, NFKB1, NCF1, MOB3C, LILRB4, TLR8, NPL, LAPTM5, HCLS1, SIGLEC1, SLC2A6, IL10RA, ARHGAP30, SBNO2, SH3BP1, CCRL2,
TNFRSF1B, RNF19B, CSF2RB, CTDSP1, TLR2, CTSH, TYMP, TYK2, ADAM8, RASSF5, UNC93B1, VASP, SPI1, TMEM127, PFKFB3, HLA-A, NCF1B, FMNL1, OSCAR, FCGRT, SPHK1, NCF1C, MAPKAPK2, CYBA, SIRPA,
GPSM3, EHBP1L1, OAS2, PLEKHO1, THEMIS2, MX2, PML, CORO1A, PARP10, CD40, STX11, TRIM25, TAP1, CD68, GRN, GMIP, ITGAX, MYO9B, HELZ2, FCER1G, C3AR1, IFNGR2, FURIN, HLA-B, SECTM1,
RELB, PIK3AP1, LILRA6, ANXA11, IRF5, ADA2, NUCB1, IRF9, ARPC1B, STAT5A, AQP9, MVP, LSP1, ELL, MAN2B1, GBP2, GPR132, CTSS, C1QC, GRAMD1A, NINJ1, OGFR, ARAP1, AMPD3, HLA-E,
TYROBP, ARRB2, FERMT3, TNFRSF14, IFI35, ZC3H12A, PTPN6, LCP1, ARHGAP45, TRAF1, PILRA, PIK3R5, NLRC5, GNAI2, MPEG1, CD53, IL6R, OAS1, APOL3, LITAF, LAP3, FGR, LILRB2, CYTH4, PPP1R18,
PLEKHO2, STK40, CSK, ADPRH, ARID5A, MYO1G, SLC15A3, SLAMF7, WAS, MSC, SMAP2, TCIRG1, RAPGEF1, CD274, RHOG, GPR84, ICAM1, CEBPB, CSF1R, NFKB2, SOCS1, C5AR1, LYN, NCKAP1L, PSAP

Gene list: Rhizomelic pseudopolyarthritis
